Organism: Homo sapiens
Source: DSigDB
Evidence: approved drug, ChEMBL activity

Targets (1):
- NR1I2 (nuclear receptor subfamily 1 group I member 2)

Compound: Rifaximin
